# Adi1

Organism: Mus musculus
Source: miEAA, NPInter mature

microRNAs (18):
- mmu-miR-1193-3p
- mmu-miR-128-3p
- mmu-miR-140-3p
- mmu-miR-148a-3p
- mmu-miR-148b-3p
- mmu-miR-152-3p
- mmu-miR-203-3p
- mmu-miR-214-3p
- mmu-miR-23a-3p
- mmu-miR-23b-3p
- mmu-miR-377-3p
- mmu-miR-409-3p
- mmu-miR-668-3p
- mmu-miR-692
- mmu-miR-743a-3p
- mmu-miR-743b-3p
- mmu-miR-761
- mmu-miR-879-3p
